GO term: response to nitroglycerin
Species: Homo sapiens
Database: Gene Ontology annotations
Description: Any process that results in a change in state or activity of a cell or an organism (in terms of movement, secretion, enzyme production, gene expression, etc.) as a result of a nitroglycerin stimulus.
Identifier: GO:1904842
Synonyms: response to nitroglycerine; response to nitroglycerol; response to trinitroglycerin; response to trinitroglycerol
Parent terms: is a response to nitrogen compound; is a response to oxygen-containing compound
Aspect: biological process
Evidence codes: IEA electronic annotation

Genes annotated directly (1):
- TDO2 (tryptophan 2,3-dioxygenase): involved in, IEA
